Organism: Bos taurus
Source: Gene Ontology annotations
Aspect: molecular function
Evidence codes: IEA electronic annotation

Genes annotated directly (1):
- WAPL (WAPL cohesin release factor): enables, IEA

GO term: ATP-dependent protein-DNA unloader activity
Facilitating the removal of a protein or protein complex from a DNA molecule driven by ATP hydrolysis. This can be achieved for example by introducing non-canonical DNA structures or generating torque to directly inhibit a protein-DNA binding interaction.
Identifier: GO:0140083
Synonyms: ATP-dependent protein-DNA unloading activity; protein-DNA unloading ATPase activity
Parent terms: is a ATP-dependent activity, acting on DNA
